Organism: Xenopus laevis
Source: Gene Ontology annotations
Aspect: molecular function
Evidence codes: IDA direct assay; IEA electronic annotation; ISS sequence or structural similarity

Genes annotated directly (4):
- rfwd3.L (ring finger and WD repeat domain 3 L homeolog): enables, IDA PMID:33321094; IEA
- rfwd3.S (ring finger and WD repeat domain 3 S homeolog): enables, IDA PMID:33321094; IEA
- syvn1.L (synoviolin 1 L homeolog): enables, IEA; ISS PMID:21911472
- syvn1.S (synoviolin 1 S homeolog): enables, IEA; ISS PMID:21911472

Genes annotated directly: enables, IEA; ISS (22):
cblb.L, cblb.S, marchf2.S, marchf5.L, mul1.L, nsmce1.L, pex2.L, ppp1r11.L, ring1.L, ring1.S, rnf10.S, rnf126.L, rnf126.S, rnf138.S, rnf181.S, rnf8.L, rnf8.S, sh3rf1.S, siah2.L, smurf1.L, smurf2.S, wdr24.L

Genes annotated directly: enables, IEA (280):
amfr.L, amfr.S, anapc11.L, ankib1.S, arel1.L, arih1.L, arih1.S, arih2.L, ark2c.L, ark2c.S, bfar.L, birc2.L, birc2.S, birc7.L, birc7.S, brap.L, brap.S, brca1.L, cbl.L, cbl.S, cblc.S, cbll1.L, cbll1.S, ccnb1ip1.L, chfr.L,
chfr.S, cnot4.S, cop1.L, cop1.S, dtx1.L, dtx1.S, dtx2.L, dtx2.S, dtx3-like.L, dtx3.L, dtx3l.L, dtx4.L, e4f1.L, e4f1.S, fancl.L, fbxo30.L, fbxo30.S, fbxo40.L, hace1.L, hectd1.L, hectd1.S, hectd2.S, hecw1.S, herc2.L, herc4.L,
itch.L, itch.S, kcmf1.L, ltn1.L, maea.L, maea.S, marchf10.L, marchf3.L, marchf3.S, marchf4.S, marchf5.S, marchf6.L, marchf7.S, marchf8.L, marchf8.S, marchf9.L, marchf9.S, mdm2.L, mdm2.S, mgrn1.S, mib1.L, mib1.S, mib2.L, mib2.S, mid1.L,
mid1.S, mkrn1.S, mkrn2.L, mkrn3.S, msl2.L, msl2.S, mul1a.S, mycbp2.L, mylip.L, mylip.S, nedd4.L, nedd4.S, nedd4l.L, nedd4l.S, neurl1.L, neurl1.S, neurl1b.L, neurl1b.S, nhlrc1.L, nosip.S, pdzrn3.L, peli1.L, peli2.L, peli2.S, pex10.L,
pex10.S, pias4.L, pias4.S, pja2.L, pja2.S, ppil2.S, prpf19.L, rag1.L, rag1.S, rbbp6.L, rc3h1.L, rc3h1.S, rchy1.L, rffl.L, rffl.S, rlim.L, rlim.S, rmnd5a.L, rmnd5a.S, rnf10.L, rnf111.L, rnf111.S, rnf114.L, rnf114.S, rnf115.L,
rnf115.S, rnf121.L, rnf121.S, rnf123.L, rnf125.L, rnf125.S, rnf128.L, rnf128.S, rnf13.L, rnf13.S, rnf130.L, rnf130.S, rnf14.4.L, rnf14.5.L, rnf14.5.S, rnf14.L, rnf144a.L, rnf144a.S, rnf144b.L, rnf144b.S, rnf146.L, rnf146.S, rnf149.L, rnf149.S, rnf152.L,
rnf152.S, rnf157.L, rnf157.S, rnf166.L, rnf166.S, rnf167.L, rnf167.S, rnf168.L, rnf168.S, rnf169.L, rnf169.S, rnf170.L, rnf170.S, rnf180.S, rnf182.L, rnf182.S, rnf185.L, rnf185.S, rnf19a.L, rnf19a.S, rnf19b.L, rnf19b.S, rnf2.L, rnf2.S, rnf20.L,
rnf217.L, rnf220.L, rnf25.L, rnf26.L, rnf31.S, rnf34.L, rnf34.S, rnf4.L, rnf4.S, rnf40.L, rnf40.S, rnf41.L, rnf41.S, rnf43.L, rnf43.S, rnf5.L, rnf5.S, rnf7.L, rnft1.L, rnft2.L, rnft2.S, sh3rf1.L, sh3rf2.L, sh3rf2.S, shprh.S,
siah1.S, siah3.L, siah3.S, smurf1.S, smurf2.L, stub1.L, stub1.S, tmem129.L, topors.L, topors.S, traf2.L, traf2.S, traf3.L, traf3.S, traf4.L, traf5.L, traf6.L, traf6.S, traf7.L, traf7.S, traip.L, trim2.L, trim2.S, trim23.L, trim23.S,
trim24.L, trim24.S, trim3.L, trim3.S, trim32.L, trim33.L, trim37.L, trim37.S, trim45.L, trim54.S, trim55.L, trim55.S, trim71.L, trim71.S, trim72.L, trim8.L, trim8.S, trim9.L, trim9.S, trip12.L, trip12.S, ube3a.L, ube3a.S, ube3b.S, ube3c.L,
ube3c.S, ube3d.S, ube4a.L, ube4a.S, ube4b.L, ubr1.L, ubr2.S, ubr5.S, ubr7.L, ubr7.S, uhrf1.S, uhrf2.L, uhrf2.S, wwp1.L, wwp1.S, wwp2.L, wwp2.S, XB5864909.L, XB5864909.S, xiap.L, zfp91.L, zfp91.S, znf598.L, znf598.S, znrf1.L,
znrf1.S, znrf2.L, znrf2.S, znrf3.L, znrf3.S

GO term: ubiquitin protein ligase activity
Catalysis of the transfer of ubiquitin to a substrate protein via the reaction X-ubiquitin + S = X + S-ubiquitin, where X is either an E2 or E3 enzyme, the X-ubiquitin linkage is a thioester bond, and the S-ubiquitin linkage is an amide bond: an isopeptide bond between the C-terminal glycine of ubiquitin and the epsilon-amino group of lysine residues in the substrate or, in the linear extension of ubiquitin chains, a peptide bond the between the C-terminal glycine and N-terminal methionine of ubiquitin residues.
Identifier: GO:0061630
Synonyms: protein ubiquitination activity; ubiquitin ligase activity
Parent terms: is a ubiquitin-protein transferase activity; is a ubiquitin-like protein ligase activity
Child terms with annotated genes: ubiquitin-ubiquitin ligase activity (3); histone ubiquitin ligase activity (3)
